Organism: Homo sapiens
Source: Harmonizome dataset PFOCR Pathway Figure Associations 2024
Set type: pathway
Association: protein-pathway associations extracted from figures in published literature
Measurement: association by literature curation

Genes (7):
PAK1, ATF2, JUNB, MEF2C, CDC42, BATF, GRB2

Gene set: PMC11050257__F3
Representation of the diversity of the AP-1 family of TF (Pathway Figure Optical Character Recognition, )
Study: PMC11050257
Link: https://pfocr.wikipathways.org/figures/PMC11050257__F3.html
